Organism: Homo sapiens
Source: MSigDB 2026.2.Hs, GO biological process

Members (15):
- DAO (D-amino acid oxidase)
- DBH (dopamine beta-hydroxylase)
- DDC (dopa decarboxylase)
- GATA3 (GATA binding protein 3)
- GCH1 (GTP cyclohydrolase 1)
- INSM1 (INSM transcriptional repressor 1)
- KL (klotho)
- NT5DC2 (5'-nucleotidase domain containing 2)
- PAH (phenylalanine hydroxylase)
- PARK7 (Parkinsonism associated deglycase)
- PNMT (phenylethanolamine N-methyltransferase)
- SNCA (synuclein alpha)
- TGFB2 (transforming growth factor beta 2)
- TH (tyrosine hydroxylase)
- VPS35 (VPS35 retromer complex component)

Gene list: GOBP_CATECHOL_CONTAINING_COMPOUND_BIOSYNTHETIC_PROCESS
catechol-containing compound biosynthetic process
Exact source: GO:0009713
